Organism: Homo sapiens
Source: Gene Ontology annotations
Aspect: molecular function
Evidence codes: EXP inferred from experiment; IBA biological aspect of ancestor; IEA electronic annotation; IGI genetic interaction; IMP mutant phenotype

Genes annotated directly (1):
- ISYNA1: enables, EXP PMID:15024000; IGI with UniProtKB:P11986 PMID:23902760; IMP PMID:23902760; IEA; 1 more

GO term: inositol-3-phosphate synthase activity
Catalysis of the reaction: D-glucose 6-phosphate = 1D-myo-inositol 3-phosphate. This reaction requires NAD, which dehydrogenates the CHOH group to CO at C-5 of the glucose 6-phosphate, making C-6 into an active methylene, able to condense with the aldehyde at C-1. Finally, the enzyme-bound NADH reconverts C-5 into the CHOH form.
Identifier: GO:0004512
Parent terms: is a intramolecular lyase activity
